Set: Hodgkin Lymphoma, Lymphocyte Depletion
Species: Homo sapiens
Database: Harmonizome dataset DisGeNET Gene-Disease Associations
Link: https://www.disgenet.org/browser/0/1/0/C0152267
Set type: disease
Association: gene-disease associations curated from genetic association studies
Measurement: genetic association by data aggregation from genome-wide association and other genetic association studies

Genes (12):
CFLAR, CSF3, GATA3, GSTP1, IFNA2, KLHDC8B, MTHFD2, NFKBIA, PTPN1, REL, TNFRSF8, UGT1A1
